Relations of Homo sapiens RAB27A in curated interaction databases, through Pathway Commons

RAB27A interacts with ACTA1 (IntAct) [PMID 17045265]; ADRB2 (BioGRID) [PMID 24561123]; AHSA1 (HPRD) [PMID 14699162]; APP (BioGRID) [PMID 21832049]; ARPC5L (IntAct/BioGRID) [PMID 30833792]; CA9 (BioGRID) [PMID 28692057]; CDC5L (IntAct/BioGRID) [PMID 30833792]; CEP126 (IntAct/BioGRID/HPRD) [PMID 16169070]; CHM (BioGRID) [PMID 33961781]; CHML (BioGRID) [PMID 33961781]; COPB1 (IntAct/BioGRID) [PMID 30833792]; COPS6 (IntAct/BioGRID/HPRD) [PMID 16169070]; DENND4A (HPRD) [PMID 11773082]; DKC1 (IntAct/BioGRID) [PMID 30833792]; ECD (IntAct/BioGRID) [PMID 30833792]; EEF1A1 (IntAct/BioGRID/HPRD) [PMID 16169070]; EIF3F (IntAct/BioGRID) [PMID 30833792]; EIF3M (IntAct/BioGRID) [PMID 30833792]; ERG28 (IntAct/BioGRID/HPRD) [PMID 16169070]; EXPH5 (BioGRID/HPRD) [PMID 11773082, 12189142, 33961781]; FBXO6 (BioGRID) [PMID 22268729]; FZR1 (BioGRID) [PMID 33306668]; GBA1 (BioGRID) [PMID 33961781]; GDF9 (IntAct/BioGRID/HPRD) [PMID 16169070]; GDI1 (HPRD) [PMID 12802062].
RAB27A interacts with GTF2I (IntAct/BioGRID) [PMID 30833792]; GTPBP1 (BioGRID) [PMID 33961781]; GZMB (HPRD) [PMID 11266473]; HRAS (BioGRID) [PMID 30442766]; IGF2BP3 (IntAct/BioGRID) [PMID 30833792]; KARS1 (IntAct/BioGRID) [PMID 30833792]; KLK10 (BioGRID) [PMID 33961781]; KRAS (BioGRID) [PMID 30442766]; LRIF1 (BioGRID/HPRD) [PMID 16169070]; MLPH (IntAct/DIP/BioGRID/HPRD) [PMID 11773082, 11980908, 12062444, 12446441, 12531900, 12897212 and 4 more]; MOCOS (BioGRID) [PMID 33961781]; MRTO4 (IntAct/BioGRID) [PMID 30833792]; MTREX (IntAct/BioGRID) [PMID 30833792]; MYO19 (IntAct/BioGRID) [PMID 30833792]; MYO1C (BioGRID) [PMID 30833792]; MYO5A (IntAct/BioGRID/HPRD) [PMID 12006666, 12062444, 12531900, 17045265]; MYRIP (IntAct/BioGRID/HPRD) [PMID 12590134, 32296183]; NHLRC2 (BioGRID) [PMID 30397336, 31594818]; NRAS (BioGRID) [PMID 30442766]; NUDT21 (IntAct/BioGRID) [PMID 30833792]; NUP155 (IntAct/BioGRID) [PMID 30833792]; OSBPL8 (IntAct/BioGRID) [PMID 30833792]; OTULINL (BioGRID) [PMID 31056421]; PCP4 (BioGRID) [PMID 33961781]; PDLIM1 (IntAct/BioGRID) [PMID 30833792].
RAB27A interacts with PPM1G (IntAct/BioGRID) [PMID 30833792]; PRPF8 (IntAct/BioGRID) [PMID 30833792]; RAB27B (BioGRID) [PMID 33961781]; RABGGTA (BioGRID) [PMID 33961781]; RABGGTB (HPRD) [PMID 12802062]; RBM39 (IntAct/BioGRID) [PMID 30833792]; RBM48 (IntAct/BioGRID/HPRD) [PMID 16169070]; RETNLB (BioGRID) [PMID 33961781]; RFC4 (IntAct/BioGRID) [PMID 30833792]; RIF1 (IntAct) [PMID 16169070]; RIMS1 (HPRD) [PMID 12578829]; RIMS2 (HPRD) [PMID 12578829]; RNF4 (BioGRID) [PMID 29180619]; RPH3A (IntAct/BioGRID/HPRD) [PMID 12578829, 28514442, 33961781]; RPH3AL (BioGRID/HPRD) [PMID 12578829, 14593078, 33961781]; RPLP1 (IntAct/BioGRID) [PMID 30833792]; RPS6KA1 (BioGRID) [PMID 33961781]; SH3BGRL3 (BioGRID) [PMID 33961781]; SMN1 (IntAct) [PMID 30833792]; SMN2 (IntAct) [PMID 30833792]; SNRNP200 (IntAct/BioGRID) [PMID 30833792]; SNRPD1 (IntAct/BioGRID) [PMID 30833792]; SNRPD3 (IntAct/BioGRID) [PMID 30833792]; STX1A (HPRD) [PMID 12101244]; SUB1 (IntAct/BioGRID) [PMID 30833792].
RAB27A interacts with SYT1 (BioGRID) [PMID 22740627]; SYTL1 (IntAct/BioGRID/HPRD) [PMID 11773082, 11980908, 12590134, 15998322, 32296183, 33961781]; SYTL2 (BioGRID) [PMID 11773082, 11980908, 12590134, 33961781]; SYTL3 (IntAct/BioGRID/HPRD) [PMID 11773082, 12590134, 32296183, 33961781]; SYTL4 (IntAct/BioGRID/HPRD) [PMID 11773082, 11865063, 12101244, 12176990, 12590134, 24700782 and 2 more]; SYTL5 (IntAct/BioGRID/HPRD) [PMID 12051743, 12590134, 32296183, 33961781]; TMT1A (BioGRID) [PMID 34079125]; TPM1 (IntAct/BioGRID) [PMID 30833792]; UGGT1 (IntAct/BioGRID) [PMID 30833792]; UNC13B (BioGRID) [PMID 24043286]; UNC13D (IntAct/BioGRID) [PMID 14699162, 16278825, 25312756]; USP39 (IntAct/BioGRID) [PMID 30833792]; YES1 (IntAct/BioGRID) [PMID 30833792]; ZBTB16 (IntAct/BioGRID/HPRD) [PMID 16169070].
RAB27A is in a complex with KLC1 (CORUM) [PMID 22308290]; SYTL3 (CORUM) [PMID 22308290].